# pulmonary infiltrates

Organism: Homo sapiens
Source: Harmonizome dataset HPO Gene-Disease Associations
Set type: phenotype
Association: gene-phenotype associations by mapping disease genes to disease phenotypes
Measurement: association by data aggregation

Genes (29):
APOE, BIRC3, C4A, CAV1, CCN2, CCR6, CTLA4, FOXP1, GBA1, HLA-B, HLA-DPB1, HLA-DRB1, IL10, IL12RB2, IL23R, IRF5, LPIN2, MALT1, MEFV, MYD88, NOD2, PDGFRA, PRTN3, PTPN22, RAB27A,
STAT4, TLR4, TSC1, TSC2

Link: http://compbio.charite.de/hpoweb/showterm?id=HP:0002113
